Organism: Homo sapiens
Source: Harmonizome dataset DisGeNET Gene-Disease Associations
Set type: disease
Association: gene-disease associations curated from genetic association studies
Measurement: genetic association by data aggregation from genome-wide association and other genetic association studies

Genes (36):
- GPX1 (glutathione peroxidase 1)
- ACTA2 (actin alpha 2, smooth muscle)
- CYP2E1 (cytochrome P450 family 2 subfamily E member 1)
- PDGFB (platelet derived growth factor subunit B)
- FBN1 (fibrillin 1)
- ATP5F1B (ATP synthase F1 subunit beta)
- GCLM (glutamate-cysteine ligase modifier subunit)
- GFER (growth factor, augmenter of liver regeneration)
- MMP9 (matrix metallopeptidase 9)
- GSTA4 (glutathione S-transferase alpha 4)
- ADRB2 (adrenoceptor beta 2)
- FN1 (fibronectin 1)
- GCK (glucokinase)
- JAK2 (Janus kinase 2)
- ABCG2 (ATP binding cassette subfamily G member 2 (JR blood group))
- NUDT1 (nudix hydrolase 1)
- GCLC (glutamate-cysteine ligase catalytic subunit)
- MYC (MYC proto-oncogene, bHLH transcription factor)
- ATP5PF (ATP synthase peripheral stalk subunit F6)
- CYP1A2 (cytochrome P450 family 1 subfamily A member 2)
- NPM1 (nucleophosmin 1)
- ENPP2 (ectonucleotide pyrophosphatase/phosphodiesterase 2)
- ATP5F1A (ATP synthase F1 subunit alpha)
- SIRT1 (sirtuin 1)
- FGG (fibrinogen gamma chain)
- IL6 (interleukin 6)
- PCNA (proliferating cell nuclear antigen)
- STAT3 (signal transducer and activator of transcription 3)
- IL18 (interleukin 18)
- GSR (glutathione-disulfide reductase)
- CCR5 (C-C motif chemokine receptor 5)
- ICAM1 (intercellular adhesion molecule 1)
- HSPB1 (heat shock protein family B (small) member 1)
- HNF1A (HNF1 homeobox A)
- G6PD (glucose-6-phosphate dehydrogenase)
- MDH1 (malate dehydrogenase 1)

Gene list: Injury Of Liver
Link: https://www.disgenet.org/browser/0/1/0/C0160390
